# antennal lobe glomerulus VM4

Organism: Drosophila melanogaster
Source: Alliance of Genome Resources curated wild-type expression

Ventro-medial glomerulus of the adult antennal lobe. It lies medial to glomerulus V and ventral to VC3.

Genes expressed here (3):
- Ent2 (Equilibrative nucleoside transporter 2): (adult stage, in situ reporter) PMID:20371825
- Ir76a (Ionotropic receptor 76a): (adult stage, in situ reporter) PMID:21940430; (adult stage, in situ reporter) PMID:19135896
- Ir76b (Ionotropic receptor 76b): (adult stage, in situ reporter) PMID:21940430

Identifier: FBbt:00003957
Synonyms: antennal glomerulus VM4
Parent terms: is a adult olfactory antennal lobe glomerulus
